GO2000178 negative regulation of neural precursor cell proliferation
Mus musculus, miEAA, miRWalk GO mature

microRNAs (10):
mmu-let-7b-5p, mmu-miR-122-5p, mmu-mir-132, mmu-miR-132-3p, mmu-miR-17-5p, mmu-miR-181a-5p, mmu-miR-206-3p, mmu-miR-21a-5p, mmu-miR-340-5p, mmu-miR-362-5p
